Gene set: grm1
Species: Homo sapiens
Database: Harmonizome dataset GeneRIF Biological Term Annotations
Description: glutamate receptor, metabotropic 1. This gene encodes a metabotropic glutamate receptor that functions by activating phospholipase C. L-glutamate is the major excitatory neurotransmitter in the central nervous system and activates both ionotropic and metabotropic glutamate receptors. Glutamatergic neurotransmission is involved in most aspects of normal brain function and can be perturbed in many neuropathologic conditions. The canonical alpha isoform of the encoded protein is a disulfide-linked homodimer whose activity is mediated by a G-protein-coupled phosphatidylinositol-calcium second messenger system. This gene may be associated with many disease states, including schizophrenia, bipolar disorder, depression, and breast cancer. Alternative splicing results in multiple transcript variants encoding different isoforms. [provided by RefSeq, May 2013] (NCBI Entrez Gene Database, 2911)
Set type: biological term
Association: gene-biological term associations from literature-supported statements describing functions of genes
Measurement: association by literature curation

Genes (2):
AKT2, GRM1
